microRNA set: positive regulation of voltage-gated chloride channel activity (GO:1902943)
Species: Homo sapiens
Database: miEAA, GO Annotations indirect mature

microRNAs (9):
hsa-miR-145-5p, hsa-miR-101-3p, hsa-miR-335-5p, hsa-miR-509-3p, hsa-miR-132-3p, hsa-miR-144-3p, hsa-miR-223-3p, hsa-miR-433-3p, hsa-miR-494-3p
